Organism: Homo sapiens
Source: miEAA, miRWalk GO mature

microRNAs (10):
- hsa-miR-335-5p
- hsa-miR-18a-5p
- hsa-miR-128-3p
- hsa-miR-98-5p
- hsa-miR-26b-5p
- hsa-miR-1-3p
- hsa-miR-192-5p
- hsa-miR-124-3p
- hsa-miR-215-5p
- hsa-miR-92b-3p

microRNA set: GO0042311 vasodilation
